Organism: Homo sapiens
Source: Rat Genome Database disease ontology annotations
Evidence codes: IAGP association of genotype and phenotype

Genes annotated directly (1):
- RSPO2 (R-spondin 2): IAGP from ClinVar; IAGP from OMIM; IAGP from ClinVar PMID:25741868

Disease: tetraamelia syndrome 2
A tetraamelia syndrome characterized by rudimentary or absent appendages, bilateral agenesis of the lungs, pulmonary vascular abnormalities, and dysmorphic features that has material basis in homozygous or compound heterozygous mutation in RSPO2 on chromosome 8q23.1.
Identifier: DOID:0112193
Synonyms: absence of upper and lower limbs with pulmonary hypoplasia; syndrome of tetraamelia with pulmonary hypoplasia; TETAMS2; tetraamelia syndrome 2 with pulmonary agenesis; tetra-amelia with pulmonary hypoplasia; tetraamelia with pulmonary hypoplasia
Parent terms: is a autosomal recessive disease; is a tetraamelia syndrome; is a Lung Agenesis
